# CoA-transferase activity

Organism: Gallus gallus
Source: Gene Ontology annotations
Aspect: molecular function
Evidence codes: IEA electronic annotation

Catalysis of the transfer of a coenzyme A (CoA) group from one compound (donor) to another (acceptor).

Genes annotated directly (1):
- OXCT1 (3-oxoacid CoA-transferase 1): enables, IEA

Further genes annotated to more specific terms (2):
- ACSM3 (acyl-CoA synthetase medium-chain family member 3)
- SUGCT (succinyl-CoA:glutarate-CoA transferase)

Identifier: GO:0008410
Parent terms: is a transferase activity, transferring sulphur-containing groups
Child terms with annotated genes: succinyl-CoA:3-oxo-acid CoA-transferase activity (1); propionate CoA-transferase activity (1); succinate-hydroxymethylglutarate CoA-transferase activity (1)
